Organism: Homo sapiens
Source: ChEA3 tissue library, pancreas
Content: genes co-expressed with the factor in samples of this tissue

Co-expressed genes (300):
LCAT, CDK10, PILRB, IRF3, ATG4B, ZMIZ2, ZNF276, PHYKPL, MAPK8IP3, RHOT2, TEPSIN, ARFGAP1, ARHGEF1, WASH2P, ARRDC1, AGER, AGAP4, FHIP2B, MIGA2, ENGASE, FHOD1, PPP1R16A, CLK2, LENG8, TNFRSF25,
DENND6B, SIN3B, TAF1C, RHPN1, TMEM86B, LIME1, D2HGDH, HDAC10, AGAP6, TMEM259, TSC2, AP1G2, SAP25, GLI4, SH2B1, WASH6P, FCHSD1, FAM193B, CPSF1, LY6G5B, UBALD1, APBB3, AGAP5, KAT2A, CLASRP,
AC093838.4, NPEPL1, RTEL1-TNFRSF6B, TCIRG1, INTS11, PHKG2, SLC26A6, SPPL2B, PDLIM7, MICALL2, PLXNB1, TAFAZZIN, FAM156B, SLC8B1, C1orf159, ZBTB48, ANAPC2, MROH1, PRKD2, DCAF15, MRI1, PNPLA7, TYK2, VPS9D1, CDK5RAP3,
KMT2B, ZNF692, SNRNP70, GSDMD, GDPD3, EML3, DNAH1, UBA7, CHKB, PNKP, CAPN10, PIDD1, PLA2G6, UCKL1, RRN3P3, RHBDF2, STK36, AGAP9, CCDC57, DHX34, TUBGCP6, STK25, DDX51, SH3GL1P3, ANKS3,
TNFRSF14, CICP14, TELO2, KMT5C, KIFC2, PCED1A, DGKQ, TBC1D17, ANO8, MZF1, WDR90, CPT1B, DENND4B, ZFTRAF1, ARHGAP33, ULK3, PACS2, FASTK, ANKRD13D, THBS3, HEXD, RGL2, RP11-514P8.6, ZNF335, TMEM198B,
LZTR1, IDUA, SLC23A3, FCSK, ZNF707, XRCC3, TTLL3, CDK3, GGA1, MAN2C1, WASH7P, ANKMY1, SLC12A9, RABL2A, MTMR9LP, SPDYE3, HGS, EXD3, PLA2G4B, CYBC1, AFG3L1P, SHFL, EGFL8, RP11-274B21.3, MMP25,
PPP1R12C, MAU2, ATG16L2, AHSA2P, OSBPL7, RECQL5, STK11IP, CROCC, TRPM4, SELENOO, RP11-793H13.10, NEK8, MYO15B, SPDYE10, SPSB3, MAMDC4, DOCK6, TRMT1, MTA1, NPIPB5, MIB2, LRRC14, SH3GLB2, HDAC7, ECHDC2,
PARP10, CCDC88B, ABCC10, DMPK, ZBTB12BP, ZGPAT, MROH7-TTC4, SCNN1D, FAAP100, ATAD3B, TMEM63A, NPIPB3, GRK2, CCDC142, ALKBH6, PROSER3, LZTS2, ACBD4, RAB40C, DUS1L, TMC6, RABEP2, MIIP, PABPC1L, MLLT6,
ADCK5, FBXL8, SLC27A1, CXXC1, RP4-800G7.2, E4F1, NBPF15, LAT, MYL5, CNKSR1, FBXL6, TOP3B, MAST2, LRSAM1, EDC4, MC1R, TRABD, NEIL1, LLGL2, YJU2B, POLL, DPH7, NRBP2, NOD1, DENND3,
NFATC4, PTOV1, RP11-155N3.4, BRF1, TMEM234, SNAPC4, CDK18, TRPV1, AC009237.8, RNF31, IL17RC, PRKRIP1, OGFR, ACAP3, TMEM175, POLM, SPATA20, ABHD17A, NSUN5P1, PPIL2, CDC37, JMJD7-PLA2G4B, UPK3BL1, RP13-104F24.3, ARAP3,
NPIPA7, SLC75A1, SPRN, NOXA1, RDH13, KRI1, TRADD, HSF4, YJEFN3, ZNF513, DTX2P1, SPACA6, STX4, ENKD1, NUMBL, ZDHHC8, CHKB-CPT1B, PLXNA3, NBEAL2, ALS2CL, CCNL2, INTS3, EXOC3L4, EME2, RP11-252A24.2,
NFKBID, CIAO3, SIRT7, NFKB2, KLHL17, RNF207, INPP5E, SLC25A29, VPS28, COLQ, ZSWIM8, INF2, SYMPK, SHROOM1, SHARPIN, POLR2J3, MEF2B, AC145212.2, NDOR1, PCSK7, BRICD5, DNASE1, FAAH, NFATC2IP, WBP1

Transcription factor: CENPT (centromere protein T)
